PXK (PX domain containing serine/threonine kinase like)
Homo sapiens, KEA3, ARCHS4.coexp library

Content: genes co-expressed with the kinase across public RNA-seq samples

Co-expressed genes (300):
ABCA2, ABCA8, ACAP2, ACCSL, ACTL8, ACTR2, ADARB2, ADD3, AK5, AMER2, ANKRD13A, ANKS1B, ANO4, APLP1, ARHGAP21, ARHGEF2, ARHGEF6, ARNT2, ASPA, ATP2B2, ATP6V1B2, ATP8A1, B3GAT1, BANK1, BCL2L10,
BLTP1, BST1, BTG4, BTK, CADM2, CALM1, CAMK2A, CAMKK2, CARNS1, CBX7, CD33, CDK18, CELF2, CERCAM, CFAP58, CFP, CLASP2, CLCN4, CLDN11, CLDND1, CLEC12A, CMTM5, CNDP1, CNP, CNTNAP4,
CPNE5, CRYAB, CYFIP2, DAAM2, DAPP1, DBNDD2, DENND3, DENND5A, DIRAS2, DLG2, DNAJC6, DNM3, DNMT1, DOCK10, DOCK2, DOCK5, DOCK8, DOK3, EBLN1, EFHD1, EIF4A3P1, ELMO1, EMB, ENPP2, EPS15,
ERBIN, ERMN, EVI2A, EVI2B, FA2H, FAIM2, FEZ1, FGF1, FLI1, FMNL2, FUT4, GAB1, GAB2, GAPT, GAS7, GDF9, GFI1, GLIPR1, GNAO1, GOLGA8N, GPM6B, GPR37, GPRC5B, GRIN2A, GRK2,
HACD4, HAPLN2, HIPK2, HPCAL4, HSH2D, HSPA2, IDS, IL17RA, IRAG1, IRAG2, IRAK3, JAK2, JAKMIP3, KAT2B, KBTBD11, KCNA2, KCNAB2, KCNJ10, KCNJ9, KCNQ5, KIAA0513, KIAA0930, KIAA1755, KIF5A, KLF13,
KLHL2, KPNA7, LAMP2, LANCL1, LCP1, LGI3, LMTK1, LPAR1, LYST, LYZ, MAG, MAL, MAN2A2, MAP1A, MAP6D1, MAPRE2, MARCHF1, MBNL1, MBP, MEF2D, MEGF9, MNDA, MOBP, MOG, MPO,
MS4A3, MTMR10, MTMR6, MTURN, MXD1, MYO1F, MYRF, NALCN, NAPB, NCF4, NCOA4, NDRG2, NFASC, NIN, NIPAL3, NKAIN2, NKX6-2, NLRC4, NLRP13, NLRP4, NLRP9, NRGN, NRROS, NTNG2, OGFRL1,
OMG, OOSP2, OPALIN, OTUD7A, PADI4, PAQR6, PARVG, PCDH9, PCP4L1, PDE1C, PDE8B, PEX5L, PHACTR3, PHYHIPL, PIK3CG, PIP4K2A, PLCL1, PLEKHB1, PLEKHH1, PLP1, POU5F1P5, PPP1R14A, PPP1R16B, PPP3R1, PRAM1,
PREPL, PRKACB, PRKCB, PRNP, PRR18, PSD3, PTGDS, PTK2B, QDPR, RAB44, RAPGEF4, RAPGEF5, RASGRF1, RASGRP2, RASSF2, RBFOX1, RNASE2, RNF13, ROGDI, RPH3A, RTN1, RTN3, SCN2A, SEC14L5, SECISBP2L,
SEMA4D, SEPTIN4, SEPTIN7, SEPTIN8, SERINC1, SERPINB10, SH3GL2, SH3GL3, SH3TC2, SHTN1, SIK3, SIRPA, SIRPB1, SIRPB2, SLAIN1, SLC12A6, SLC22A15, SLC24A2, SLC31A2, SLC44A1, SLC5A11, SLC6A1, SLCO1A2, SMARCA2, SNAP25,
SNAP91, SNX18, SPN, SPOCK1, SPOCK3, SRCIN1, SRGN, SSH2, STX7, STXBP1, SV2B, SYK, SYN2, SYNGR1, SYT11, TCL1A, TECPR2, THRA, TMEM144, TMEM151A, TMEM154, TMEM235, TMOD2, TPPP, TRIM2,
TRIM77, TSC22D4, TSPOAP1, TTLL7, TTYH2, TUBB4A, TUBB7P, TUBB8, TUBB8B, TUBB8P7, UGT8, UNC13C, VAMP2, VPS13C, VSTM2B, WAS, WBP2, WEE2, WIPF1, YPEL3, ZAR1L, ZCCHC24, ZEB2, ZNF365, ZNF840P
